# protein modification by small protein removal

Organism: Homo sapiens
Source: miEAA, miRPathDB GO Biological process mature

microRNAs (34):
- hsa-miR-193b-3p
- hsa-let-7e-3p
- hsa-miR-891a-5p
- hsa-miR-106b-5p
- hsa-miR-141-3p
- hsa-miR-574-3p
- hsa-miR-15b-5p
- hsa-miR-361-5p
- hsa-miR-145-5p
- hsa-miR-200a-3p
- hsa-miR-935
- hsa-miR-548ac
- hsa-miR-183-5p
- hsa-miR-212-3p
- hsa-miR-200c-3p
- hsa-miR-494-3p
- hsa-miR-221-3p
- hsa-miR-29b-3p
- hsa-miR-92a-3p
- hsa-miR-200c-5p
- hsa-miR-18a-5p
- hsa-miR-148a-3p
- hsa-miR-15a-5p
- hsa-miR-16-5p
- hsa-miR-125a-5p
- hsa-miR-19a-3p
- hsa-miR-130a-3p
- hsa-miR-324-5p
- hsa-miR-429
- hsa-miR-518c-3p
- hsa-miR-19b-3p
- hsa-miR-1180-3p
- hsa-miR-142-3p
- hsa-miR-146a-5p
